Set: TRPS1
Species: Homo sapiens
Database: Harmonizome dataset JASPAR Predicted Human Transcription Factor Targets 2025
Description: trichorhinophalangeal syndrome I. This gene encodes a transcription factor that represses GATA-regulated genes and binds to a dynein light chain protein. Binding of the encoded protein to the dynein light chain protein affects binding to GATA consensus sequences and suppresses its transcriptional activity. Defects in this gene are a cause of tricho-rhino-phalangeal syndrome (TRPS) types I-III. [provided by RefSeq, Jul 2008] (NCBI Entrez Gene Database, 7227)
Link: https://ncbi.nlm.nih.gov/gene/7227
Set type: transcription factor
Association: target gene-transcription factor associations predicted using known transcription factor binding site motifs
Measurement: association by computational motif search

Genes (1899):
H4C15 EBI3 GPHRA CLEC1B ASB8 AMBN NPIPA8 NT5C1B-RDH14 PNKD NNMT HINT1 UTP25 NT5DC3 LRTM3 TRIML2 SIRPA PRPS1L1 CD28 NR5A2 ANGPTL5 SPINT4 DDX60L OR4N5 CD163L1 IQCF6
OR1N2 IRAG2 OR2D3 ZNF534 MAGT1 SAMM50 FLG DEFB119 UBE2E3 AKR1B15 AGTR1 MIURF PRB3 COPS2 FRS2 OR14I1 RGS18 LCE1F RIOK3 RGPD1 ZNF493 PCDHA6 OR12D2 MYL7 ART3
CD40LG OR10G4 LY6G6F STON1-GTF2A1L GRID2 DEFB130A DEFB130B DGCR6L ABRACL OR4F3 MBNL1 KRT222 LYRM9 EVI2A FCRLB RUSF1 CXCL10 DEFB114 HHLA1 DEFB110 EPCIP IL18 EGF TSC22D3 NUF2
HEPACAM2 MGAT4C COX15 ZBTB9 LHPP GHRH SORBS3 TANK PDHX SLC39A13-AS1 NXPE1 MEP1A EFCAB7 ARHGEF7 TECRL ESR1 BATF ZNF583 ATP12A CSRP1 IL20 ATL1 OR2T2 KCNK2 RNF138
CBY2 TDO2 AKR1C1 IL36B DEFB129 ZNF761 RMND1 PPP1R3A PRPF38B PDZD2 UCK2 TMCO1 OR8I2 FCRL4 BTNL8 ANK2 GPR85 BMP6 DEFB112 NDRG1 TNFRSF19 EXOSC7 ADAD2 TNFSF8 CT45A1
FBLL1 NR2F1 USP1 ZNF528 EXOC6 EEF1AKMT3 VDAC2 SEMA3C SLC18A1 APOA2 HAVCR2 ATAD1 SPARCL1 OR4C11 GLMN CD200R1L ANKFN1 TRPA1 DPYD SP8 OR11H7 OR4C16 GPC5 KEAP1 EOLA1
ZNF525 SWT1 ZBTB45 SMAP2 VSIG2 ANXA1 FBXW10 TUSC3 RASL11A WFDC2 OR10K2 MT1F FOXL1 P2RY14 RIGI GPR87 CDH11 NKAIN3 OR10AG1 APOOL OR5AR1 WDR88 EFCAB3 AKR1E2 ALDH6A1
CDK7 CEACAM1 DUSP13B MYBPC1 IGFL2 CATSPER3 SULT2A1 HBS1L KRTAP19-5 DEFB123 TNFRSF17 EYS USP17L12 GLYATL2 SDC2 PLA2G5 ZFC3H1 RPL7L1 KLHL28 PPIL3 VPS72 GPR52 NPL FNDC5 OR6C74
FCGR2A PIH1D2 NKAPD1 LAMP2 NAXE C1QTNF9 ENTHD1 ZNF710 SPNS1 KRTAP19-6 CSRP3 CD163 TXNDC9 MUC4 GSTO1 TAS2R60 DSCAM PNN SSC4D AKR1C4 OR4C45 AGAP4 SLC4A5 RHOBTB3 CFH
TAAR2 GPR18 OR4C13 OR5A2 CCDC126 MRPS35 MICA FCRL3 SLITRK6 KLRB1 ADH6 RNF180 KRTAP4-1 SERINC2 SPX OR2L13 H4C7 OR2T11 DLC1 CKMT1A CKMT1B USP18 FBXO28 TMPRSS15 OR2T1
ATP6V1G3 RNF2 TAS2R1 ALG10B NOL6 ALG9 WWOX OOSP4B CCDC91 RPS6KA6 ADAM2 LAMA4 CXCL8 CD86 PROZ PCDHGA3 CSPG5 CYP11B1 PINK1 NTNG2 CYP3A7-CYP3A51P RBAK-RBAKDN ZAN MYOM2 CFAP73
HMCN1 ABCB1 KRCC1 AREG CACNA1D ELF3 TECTB CHRM3 OR14C36 AATF PFKP CUL5 C1QTNF7 SPINK5 UTP15 TRIM39-RPP21 RALGAPB OR52I2 MCHR2 CTNNA2 TNIP3 CYTIP OR1J4 RIBC1 BMPER
ITK GAGE12C GAGE1 GAGE13 GAGE12H GAGE12J GAGE12D GAGE12E GAGE12F GAGE12G GAGE2E GAGE2A PNLIPRP1 CECR2 TNFSF10 PCDHGA4 THBS2 OR5H6 PDZK1 CCNB1IP1 MPV17 ST6GALNAC5 CTSC GATA4 AASS
ABCB4 CACNG8 OR52J3 OR9K2 FIGN PSMD7 PRDX5 VAMP7 BTBD3 SPANXN3 PHF20L1 WDR7 OR52W1 OPRM1 TSGA13 PTGS1 CALHM5 PRSS55 DNAJC13 SERPINA9 CLPSL2 NMS SP6 SPRR5 DRD2
SLCO2A1 BCAN OR5K1 SLC2A2 NELFCD GDF11 PTGS2 OR6Q1 PRKD1 ZNF846 DCT CPT2 JUN SLC26A7 SAA2 AADACL4 DGKD DDX39B TMEM140 KRTAP2-3 OR6N1 HDAC6 OR5L2 CCR5AS ZMAT2
SLC5A12 ZNF410 GABRG2 OR8U1 HECTD2 GPD1 XIAP SPRR2G PFDN1 TERB2 OR1L3 OR5B3 ITIH6 CAPSL OR5M1 KIR2DL4 MS4A2 SLAMF6 DAPL1 FAH PHACTR1 TMEM144 AHSP CCT8 OR2A5
MRGPRX2 SYT1 EML4 OR10A7 VPS45 ITGBL1 SMCP CLEC2A DEFB121 THEMIS BTN3A3 QTRT2 CPQ LRRC19 SMAD9 RPUSD2 NPIPB12 DNAAF3 EED HNRNPCL4 CPO SLU7 PTTG1 SLC9A4 PM20D1
OR52P1 GORAB LY6G6F-LY6G6D ENPEP COL14A1 NFATC4 HYCC2 LRGUK ZNF491 DVL2 USP44 USP17L21 USP17L19 USP17L17 USP17L18 AIF1 AURKB RTL9 PRR27 ARL13B OR10A2 SCYGR4 NAALADL2 BICD1 LOXL2
BABAM2 OR9Q2 TRAF1 IL36RN OR4M2B ERCC8 ZWILCH TREML1 SH3BGRL HMGN5 PLAC8 RRAD TTC36 TCEAL7 G6PC2 CLIC2 LRIG3 CXCL9 OR1K1 NAMPT ABCB5 LIPJ CDH26 ZNF793 OR3A3
DTWD1 FAM227B SH3RF2 COL28A1 MROH9 RADX TIPE2 TNFAIP8L2-SCNM1 KCNMB3 MYH13 COL19A1 EIF4ENIF1 OR51F2 B4GALNT3 PPBP TSPAN19 LRRIQ1 OTOR GKN1 LDAF1 MRLN OR52E1 TMEM106C PPM1A RCC1
FGA RD3 OR2AG1 TRMU WDR11 FRMD6 FGG KDM4F KDM8 GDAP1L1 PGC C1GALT1C1L TIGD1 RAB2B CDH13 SLC14A2 CRLS1 SULF1 TEX47 ABI2 NAA16 C4B C4A RSL24D1 CNDP1
SPATS2L DUSP19 MS4A4E SPRR2A DCPH1 DCAF8L2 TGIF2 SLCO6A1 KRTCAP3 OR6C1 PSMC2 KLK15 PCDHB1 PLCL2 TRIM69 OR2A7 FPR1 KRT13 OR51B6 KEL OR4C12 LYZL4 MIX23 OC90 RORB
GBA3 SEC14L5 GRM6 PPIAL4E OR6C68 KRT25 JARID2 MOGAT2 HAO1 GPR21 BPNT1 NEK7 OR2T5 DEFB132 FOS PCDHGA2 TOX4 CLEC12B TYW2 THSD1 HLA-DQB2 PCYT1B IGFBP2 EFCAB12 CELA3A
MYCBP2 GSTA2 MYOG UNC45A OR6Y1 RCOR3 GJA5 HPCAL1 MFAP5 CD3E AZGP1 RHOJ CTSS TFEC RBMXL3 AKAP4 CSMD3 ZMYM3 GNG11 METTL16 SCHIP1 DCAF7 ZNF202 PEDS1 ADAM18
LDHD IL38 CYP2U1 ZNF395 OR6C75 RRS1 KLHL41 OR4C5 CD1E CLK4 FRY DEFB134 CDH19 SRP9 FUT8 ROBO4 ARFGEF2 RYR1 SETD1A RUBCNL LINC02210-CRHR1 LY6S-AS1 MOGAT3 PHF1 GARIN1B
GCG USP17L1 PYDC5 CWC27 SLC13A4 PPP1R16B OR2C3 MKLN1 CLVS2 ACE2 CCDC169-SOHLH2 ZIK1 SULT1A3 GJB3 TMPRSS11D TPH1 GMNN IQGAP2 DDI2 CASP4 NIF3L1 IL21R FPGT-TNNI3K USP30 PNLIP
SGCB PDE1C LGALS3 OR4K13 PRSS37 SMR3B AGXT TLCD4 PAMR1 OR4C6 SCAND1 SPAM1 OR3A1 TAC4 USP7 LEAP2 TPBG PSMA8 LEKR1 GABRP ZNF227 MMRN1 ERICH6B SOX17 TUBAL3
NOC3L ADH7 CLEC7A OR4A15 SPINK7 FAM13B SLC26A3 GABRA1 PICALM UBR3 NLRP4 ICE1 ASB15 LCE1C PSG8 MRGPRX4 PIGU ABCA8 RNF10 ALDH1A1 ANGPT2 CCDC167 TMEM202 SLC8A1 INPPL1
EXOSC5 ZBTB38 PLPP6 SRPK2 LIPN ACAD8 PBOV1 OR4L1 GIMAP6 MRPS15 OSBPL10 ZDHHC22 GBP7 FAM9B PMEL CLDN5 UTRN SLC10A6 GJA8 ST3GAL6 OR2Z1 TRIM39 KIF2B PTGDR ZBBX
MOSMO ATP4A DHRS3 KCNK7 MEF2A HERPUD2 IL23R PROC NPR1 ARR3 CCDC54 PIN4 RTN4 MYH14 CXXC1 MRPL37 MS4A15 PLN ADGRF1 HAVCR1 MOCOS TLR7 METTL5 BAX TMEM176B
HCLS1 IL13RA1 CXCL13 CIROP SMCO2 ATXN7 THOC7 IFITM10 ADAM22 DYNLT5 FRK CD247 MYOZ2 LCE3B ANKRD66 LRRC43 MT3 CBFB FABP2 MYO1H ABCB7 BMP10 MSH6 GCNA SLC6A14
C1QTNF1 PRRG4 NANOGNB RAB37 ESD RPA3 CCL27 MROH7 UBE4A AQP7 CYBRD1 PCDH9 NMD3 METAP1 ADAM23 ERC2 RHOBTB1 CYP2S1 TEX264 FKBP3 TAS2R42 KRTAP10-11 PCDHA12 PPP2R2B ACSM6
CD207 TBL1XR1 SMPDL3A GRXCR2 ZPLD1 ZNF28 PLPPR3 HYAL4 OR5M11 IAH1 NUDT7 CPAMD8 PSMA6 CPA2 COL15A1 SEC23A FCER1A ALG5 GRIA1 APOL2 DRP2 EPB42 MRPS14 NEU4 LMBR1L
MAPK15 STRIT1 PKLR PLEKHM3 GNAO1 PEX19 BUB1B-PAK6 SLC15A2 REG4 HPX PARM1 TAS2R3 BARX2 ZNF160 DDHD2 PEX7 ZNF662 GCSAML WNK1 HPSE2 RPS20 FTSJ3 OR2T6 BOD1L1 RTRAF
LRP2 OR10A3 SPANXN5 CNEP1R1 CCDC125 GSN CDK5RAP3 HTRA4 CCDC38 KRT23 ITGA2B CMKLR2 ZNF852 TERF2IP GUCA1C CYP3A4 GABPA ANKRD37 AGBL3 FMO4 GUCY1A1 REG1B EPDR1 NAA35 TRIM64C
RNF141 MIER1 DNAI4 DLGAP3 SPATA9 MCM8 STON1 ATF7 KDSR-DT MAT1A NREP PDE8B MDM4 CIMAP3 COLEC10 MRPS27 OR6C65 OAZ3 PTCHD4 GSG1 PKD1L3 ZNF365 TMED9 CKAP4 TMEM106B
HNRNPUL1 HIRA CMSS1 ZNF526 TACR3 FCGR3B LOC124905743 RGPD8 PLS1 GNAT3 FASN HTN1 HTN3 CPHXL2 PIR LGALS14 SOD3 CDPF1 LCE4A KANSL3 FER1L5 MDFIC2 AQP10 GNG2 ETV5
SETMAR LRIT3 TCF20 CRHBP RESF1 CHRNA6 LRRC69 FGF13 BEST4 SREK1 FSHR HEATR1 TMEM191B PCDHB16 RAB29 MED4 SMIM9 SGCD CNTF AHR CYLC1 NUBPL OR5P3 ZFP2 CEBPE
BRWD1 EXOSC8 SAMD7 AP5M1 AQP9 TBC1D21 RTN3 POLR2C FARP1 BLTP1 TLK1 FAM43A LLGL2 SMR3A CIMIP7 MAP3K20 YPEL4 SLCO4A1 ADGRL2 PROS1 ICOS GUCA1ANB-GUCA1A DHDDS HEY2 PFKFB2
MYL3 LRRC18 UGT2A1 OR8U3 FAM50A AKR1C8 NEK11 TMED3 CST9L DNAJC7 ITGB6 SPANXN2 MTFR1L SLTM ACKR3 RNASEK ATXN2L GDF3 SFPQ MLH3 AZIN2 GPN1 MDH1 INPP4A LAMP3
SLCO1C1 HCST WSCD1 OR2T7 ESPL1 TBX19 DEFB103B TMPRSS4 CLIC6 PCNT CTTN KANSL2 SKIC3 PTPMT1 PDCD2 TLN2 LTBP4 IL33R IL18R1 TEX35 EBLN1 ADAM28 FUS KRTAP2-2 PGM5
PASD1 HPGDS PLEKHO1 H2AC11 SAXO4 C1QB ASPN CPA5 FABP4 GABRQ RNF13 OR2G3 S100Z PRRC1 ACSF3 FGD4 DAZ2 DAZ4 FBXO9 CHPF2 KRTAP13-4 NPRL3 OMG RXFP2 GAPT
PBLD TCIM MCU H1-7 NALF1 COX7C TMEM94 ARMH4 TAS2R16 CKAP2 MAP9 CCL4L2 SCYL2 POLR2F SOAT1 RPL15 OR13C8 SLC43A3 NOX1 FAM110B P2RY12 ZNF142 ARHGAP9 TBC1D17 SAPCD1
GNB5 VPS13A ALG8 TMCO5A ZIC1 IRAK3 USP3 MYO1A LMBRD1 KBTBD2 WDR26 TIMD4 LMNTD1 IGSF6 CCIN TNFSF12-TNFSF13 CD4 KIFAP3 DSG4 GZMB GBP2 MRNIP GJD3 TRIM61 TBCE
KLF8 TXNL1 GTF3C3 DHX37 MEGF8 IFIT1B CYP2C19 LRRC52 RGS7BP RPAP2 SLC23A1 H2BC4 MMP24 STC1 TRIM64 KIF2C GHR ATG7 OR10A5 CHST11 SLC25A38 OR14L1 GSTA1 TTF2 CCDC80
SLC16A7 PHLPP2 TNKS TMEM106A RFC4 GASK1B CD1B RPL36AL KRT27 FAM90A10 FAM90A19 CREB5 RIPOR2 ZSCAN20 CCN5 HEPN1 REG3A NYAP2 NOCT FAM185A TBC1D14 VCX DPP10 NSA2 SLITRK2
TXLNB CCDC47 DSCC1 MORF4L2 SELENOT BAG2 ALOX5AP PCDHB9 OR52N1 SNRPA1 AMY2A ARHGEF28 MVK SEMA6C ATG5 DBR1 SERPINB4 PLAAT4 LDLR NR1I3 HSFY2 B3GNT6 TTC8 VPS26A CCDC39
LCE1E CCDC14 IFNB1 IMPG2 RGS1 ZBTB1 SLCO1B3-SLCO1B7 CCND2 TMEM254 ZBED2 AKR1C2 HMGCLL1 ERCC6L2 EQTN FGFBP1 PPP1R10 STK17B M6PR ZIC3 TSR1 DSC3 TMEM63C ASB11 CARD16 MAGEC3
TMPRSS11E SCYGR10 NAALAD2 ZNF714 UGT2A3 PVRIG TAS2R30 HIVEP2 OR6F1 C1GALT1 NR2F2 OOSP1 CCSER1 TYRP1 CCL14 SCG2 USP17L22 USP17L23 USP17L20 USP17L24 USP17L15 TRAK2 KLC4 HERC6 TRIM26
ARPC4-TTLL3 SMC5 GNG8 CENPI NUDC KRTAP23-1 TXK WDR72 ZSCAN26 H2BC18 PDE6A ZNF304 AHSG ZNF16 ERI1 DIDO1 DEFB107A DEPP1 OR9I1 PREX2 GLIS3 IGFBP5 OR10H2 ITGA1 PELO
KIF5C GABRA3 TAS2R50 TM4SF19 SARM1 TMX3 CHRNB2 CCDC102B CELA2B CFAP36 LRRC70 SPAG17 SLC44A5 SSC5D BOD1 ECT2 ZNF211 OR2T35 TDRD12 SEPTIN3 SART3 TGFBR2 NDUFAF2 MAP4K4 ZNF578
HSPB8 UBR2 SIRT2 NDUFA2 SIRPB1 PCDHB4 LZTFL1 ASB14 BPIFC PDE4C AGA-DT IL18RAP USP17L4 CEP55 PITX2 MRPL48 ABCF2 H2BC6 MPIG6B STAT4 PRKAB1 SDF2 SUPT6H ZNF678 MIOX
FAM151B ORMDL3 RAD18 IMPG1 IPO13 SLC36A1 MYPN ZFPM2 KRTAP21-2 SPRR2D SLC10A5 RFT1 OR2A42 SCN1A IFNE SP140 LRIG2 OR4C3 VGLL1 ACKR5 CTLA4 KRTAP3-2 KLC3 WDTC1 ZUP1
RAD54L SERPINB3 PRRC2C TBCC SRRM1 CEBPZ TMEM100 LAMTOR4 PRAMEF12 CPNE2 CA10 ZNF727 DDR2 SLITRK1 TMEM74 DSPP GRAP2 CMPK1 ZNF71 CD69 IFNAR2 PLEK CCL5 MTFR1 PRSS58
IL31RA SOX3 CCL16 CRB3 UTP4 COPS7A RTP1 PRSS41 ATP6AP1 RBL1 FAM241B DCTN4 COX19 HAS2 CXCL17 HMGN4 SERPINA2 HOXB6 OR2W1 LHX5 TMPRSS5 CDH10 LIPM BUD13 CADPS2
TTC23L IFNA5 CNOT6 POU1F1 LDLRAD1 TMEM63A PARD3 IGLL5 PLAU ZNF549 FAM216B MOV10 SLC35F3 OR2W3 TTLL4 RFPL1 TAS2R43 S100A1 ADH1C CASP12 MCM7 NDST4 NBR1 BRCA1 SCNN1D
MMP10 GSTA4 TBCEL LINC02854 H1-4 FSTL5 UBQLN2 EXOC1L CMTM8 SLC30A6 GATA1 CR2 ZFR2 MYOC VIT AVEN PIGN RELCH OR51M1 SRXN1 TRIM77 TNFAIP6 OR5W2 RNF19A RAB40A
OR1S2 TGM5 PYROXD2 OR4D1 ZMAT1 SLC17A3 DEFA1B DEFA3 DEFA1 ZNF615 KCNK3 SELENOW H3C7 KLRC4 OR2M3 FCSK VCX3B ADCK2 CSN1S1 OXNAD1 NR3C1 LY9 ZBTB40 EIF4E2 HEPH
ERMN LIPC PCDHB13 SHROOM3 TSPAN11 DKK2 PIK3C2G TECTA KDM4C ADCY10 VDAC3 STATH TMT1A LILRA5 ZNF850 TAS2R4 TRIM23 IFI6 LIN37 DGAT2L6 ARL13A WDR44 PPP1R2C SLC38A1 CDYL
PIWIL3 SPMAP2L OR52N2 HECA DENND10 DEFB116 OR5K2 ATG16L1 DLX4 CRYGS METTL14 TMEM69 GPBP1L1 PEX11B OR8H1 CFAP206 OR11H1 OR11H12 TRIM51G SCOC TMPO SCN10A ADAMTS13 PLEKHO2 SYNRG
KRTAP22-1 OR13C4 DEFA4 OR1L4 CSNK1A1L ZBED8 TMEM191C OXA1L CYP2C9 SETDB1 CRIPT EGR3 UBAP1L UQCRH DYNC2LI1 GHITM MGP CD5L ASPG ANKRD54 NT5DC4 KLRC3 PCDHGA10 CAVIN4 DGKB
NEK10 SLC6A13 SNRNP70 PRKCH GRAP MNAT1 OR2A2 IFNAR1 OR56B2 KRT10 CNPY1 HSFY1 MAN2A1 CHCHD5 LRRC28 HSPA9 ESR2 EXOC3L2 MYH4 DYRK1A DYNC1LI2 RBM46 ASB5 TAS2R38 CCL2
SLC4A1 NMT1 OR51E2 OR51C1 VWC2L UBE2D1 AP1G1 UGT1A10 PHC1 TRDN NVL RAD52 ERC1 SIPA1 MORN4 NFKBIZ TEK ALDH3A2 ADPRH ADH1A SMARCD1 ANTXRL FASTKD1 OR2T12 NLGN4Y
CDY1B CDY2B SLX4 R3HCC1 GGA2 OR5J2 IAPP LRIF1 CCDC83 KLHL6 PI15 SMG7 PCDHB14 TGM4 CSNK2A3 ART4 TRIP10 L3MBTL3 MT1H CDC42EP3 RGS4 SYT12 INSL4 ADORA1 LINC02560
LPGAT1 UNC50 COA5 TMEM8B LAMTOR3 KCNV2 AP1AR SEMG1 MAP4K5 ANKUB1 MIPEP OBP2A SLPI SERPINA6 TRAF3IP3 GALNT12 CASQ1 NPPA ZNF454 ZNF735 TMEM169 KRT12 ASCL5 KLHL8 LMCD1
FCER2 FBN2 NSG1 MYH7B CCDC175 CCDC30 GTF2H4 PMP2 RGS22 SESN3 MUSK AADACL3 RPEL1 SKIC8 SRSF11 LRRC40 LCE6A EPB41L1 COL17A1 PACRG SSU72L6 LASP1 MIGA2 C1S PPEF2
THAP11 ALMS1 ZNF260 GYS2 FPR2 LGALS13 ZCCHC18 CRNKL1 GDPD1 ZSCAN21 SLC25A18 PRR23D2 ANTXR2 CCDC50 GOSR1 PAGR1 EI24 EGFL7 CIMIP4 NXPE2 SPDYE6 OR6N2 ADGRG7 RBL2 WDR12
NBEAL1 WFDC8 KRTAP19-4 FAM186B STX19 CMTM1 MAGEB18 RAB17 COL25A1 FAM237A ALKBH4 TRIM51 KIAA0825 CLEC4F MRPL19 IL12RB2 PLRG1 SMARCAL1 OR4C15 ZNF431 TLDC2 ATP1A4 TNFSF12 HSFX3 MRGBP
SEPSECS OAS3 NENF PARVB IFNL3 CIMIP1 DNAJC3 BMS1 BMP4 PCARE SLC25A41 PHF6 USP49 SCGB3A2 LRRN4 ZFYVE1 OR4N2 SLC9A1 SH3YL1 IFI35 DMAP1 IFI27 DDX41 CRYBB2 PICK1
HOOK2 FOXN2 VPS4B ZNF705A OR2J1 AVPR2 CP ALDH3B2 DNAJC12 SP5 BCL2L2 CTBP2 CHAC2 RBM15 FAT2 F13B CFHR1 GP5 SLC25A12 FCRLA JAM3 DIMT1 IPO11 OR52K1 TSPYL6
RHOT1 KLK5 OR1S1 ACTR3 ANO3 ZNF805 SERF1A SERF1B PARP14 SRP14 TRAPPC14 IRF7 NDUFB3 SRY MPRIP PRB4 GFAP OBI1 ZNF93 PADI1 DEFB106A CNTNAP2 STAT2 ERLIN2 PTRH2
TBC1D19 MAGEB4 STK4 MAK16 DNAJB7 ZMYM4 SPRR2F LPL ATF6 NPIPB8 SLC34A1 OR2F2 DDX3Y PLEKHG7 IFT20 SLC2A11 IL22 ZBTB10 TNPO1 MTNR1B ADGRG5 TBC1D4 HMMR NUDCD2 LIPH
APIP EAPP TCP11L2 IFI16 GALK2 OR4K2 ATP6V0A4 SLC25A21 INKA2 PCDHB12 PLCL1 PCDHA4 RAET1E B3GNT3 FKBP1C CCDC81 OR4K15 FUT4 PIWIL4 AMN1 GFRAL SLC25A53 PRDX1 RNF215 LIPI
WDR36 SARS1 LPCAT2 SEPTIN14 SLC5A5 TAFA2 DEFB131A PIK3CA KLHL38 BICDL1 TEX50 FOLR2 AKAP14 OR4N4 THYN1 IFNL1 KNL1 FBXO16 SLC39A12 SLITRK5 CYRIB THAP9 ERAP2 USP20 CRBN
MC4R TRPC6 VPREB1 SCN2A EPN3 MGST1 NLRP7 CCP110 APOBEC4 MSMB AP5Z1 POU2F3 OR51A7 HSFX4 PCK1 DPH3 ARAP1 PSG9 REELD1 PIGS CFAP97D1 PDGFRL PLCB1 CTR9 SUPV3L1
TCERG1 SLC19A1 TULP2 RSPH9 EIF3L TMEM265 TRMT9B GPBAR1 LITAF TADA2B IL37 EIPR1 EGFL8 RPL3 OR52N5 ZNF292 IRGM DEFB108B CFAP44 SKAP2 SLC25A16 KRTAP3-1 RLF TPH2
